kinetochore assembly
Macaca mulatta, Gene Ontology annotations

The aggregation, arrangement and bonding together of a set of components to form the kinetochore, a multisubunit complex that is located at the centromeric region of DNA and provides an attachment point for the spindle microtubules.

Identifier: GO:0051382
Parent terms: is a kinetochore organization; is a protein-containing complex assembly; is a membraneless organelle assembly
Child terms with annotated genes: CENP-A containing chromatin assembly (9); protein localization to kinetochore involved in kinetochore assembly (1)
Aspect: biological process
Evidence codes: IBA biological aspect of ancestor; IEA electronic annotation

Genes annotated directly (8):
- A0A5F8AM90: involved in, IBA; IEA
- CENPA (centromere protein A): involved in, IBA; IEA
- CENPC (centromere protein C): involved in, IEA; IBA
- CENPW (centromere protein W): involved in, IEA; IBA
- DLGAP5 (DLG associated protein 5): involved in, IBA
- H3-3B (H3.3 histone B): involved in, IBA
- H3Y1 (H3.Y histone 1): involved in, IBA
- MIS12 (MIS12 kinetochore complex component): involved in, IBA; IEA

Genes annotated directly: involved in, IEA (8):
- CENPE (centromere protein E)
- CENPX (centromere protein X)
- CENPK (centromere protein K)
- CENPH (centromere protein H)
- POGZ (pogo transposable element derived with ZNF domain)
- CENPO (centromere protein O)
- SUGT1 (SGT1 homolog, MIS12 kinetochore complex assembly cochaperone)
- CENPT (centromere protein T)

Further genes annotated to more specific terms (9):
- CENPN (centromere protein N)
- ITGB3BP (integrin subunit beta 3 binding protein)
- HJURP (Holliday junction recognition protein)
- NASP (nuclear autoantigenic sperm protein)
- OIP5 (Opa interacting protein 5)
- MIS18A (MIS18 kinetochore protein A)
- CENPP (centromere protein P)
- KNTC1 (kinetochore associated 1)
- CENPI (centromere protein I)
